Organism: Gallus gallus
Source: Gene Ontology annotations
Aspect: cellular component
Evidence codes: IEA electronic annotation

Genes annotated directly (3):
- TNPO3 (transportin 3): located in, IEA
- BICD2 (BICD cargo adaptor 2): located in, IEA
- XPO1 (exportin 1): located in, IEA

GO term: annulate lamellae
Stacks of endoplasmic reticulum (ER) membranes containing a high density of nuclear pores, thought to form from excess nuclear membrane components, that have been described in a number of different cells. Annulate lamellar membranes are continuous with and embedded within the ER.
Identifier: GO:0005642
Parent terms: is a membrane; part of nuclear outer membrane-endoplasmic reticulum membrane network
